ZNF169 (zinc finger protein 169)
Homo sapiens, ChEA3 tissue library, other lower GI

Content: genes co-expressed with the factor in samples of this tissue

Co-expressed genes (300):
RPS3AP33, OR7E163P, HMGB3P27, MTND4P2, GAGE2E, SPINK6, LARP1P1, TRAV22, KRT19P2, RP5-854E16.2, AC008069.2, SDR16C6P, RP11-95M15.2, AC000095.9, SETP2, VDAC1P3, RP11-730A19.5, RPL12P7, RP11-578F21.6, CTF2P, AC138035.3, RPL35AP19, FLACC1, PRR13P5, LMX1B,
PDILT, ASB9P1, CHRNB3, GLRX3P2, CTB-85P21.1, SETP21, IGHVII-30-43, KRT8P8, RPL23AP75, FDPSP2, CDKL4, C11orf97, HMGB1P26, XXBAC-BCX105G6.12, RP11-57B24.1, CCDC60, POLK, AP000350.10, MBL3P, ABC7-42404400C24.1, TLE1P1, DZANK1, SYTL1, RP11-79L9.2, MTO1,
RPS6P20, STK10, TRIM50, CRYBB2, DYDC1, CFAP53, UBE2HP1, ZNF556, RP11-360O19.5, RP11-710M11.1, RP11-397G5.2, KRT8P28, SPACA6, RP11-1029M24.1, RP11-235E17.2, RP11-709P2.1, METTL2B, PLA2G10, SP3P, TMEM145, TP53AIP1, RPL23AP43, TRAPPC2, FAM221A, ARL4AP2,
CFAP95, P2RY4, RP11-6K23.1, STAG3L3, CDC42P5, CYP3A43, RP11-558O12.1, ARL11, XPNPEP3, RP11-445N18.3, ZC3H12D, CDHR4, TMEM105, CCDC78, LRRC23, RP11-794P6.2, SPMIP6, SDCCAG8, RP11-460N20.7, CLEC3A, ARGFXP1, LPAR3, FHAD1, SUN3, YPEL1,
SCN3B, PGBD4, RP11-727F15.14, RP11-157G21.2, CFAP96, PAXX, EFCAB12, PPP5D1P, RP1-281H8.3, CIMAP1B, LTO1, RPL7AP4, MNS1, GDPGP1, UTP4, GSTA3, C5AR2, RNF8, HES2, KIF19, IGLV7-46, WDR93, ZNF665, RTN4RL1, CLN3,
CATSPERD, OPA3, KBTBD12, BLACE, CCDC62, CFAP74, MOCS3, PLIN5, KIN, AMY2A, MYT1L, PHACTR4, SLC36A2, NEK8, CEP76, DYNC2I1, KIF27, NEK5, RPL35AP32, RSPH10B2, P2RX6, ANKRD66, KLHDC4, PCDHGB8P, SLC35E3,
ANAPC16, DYNLRB2, CABP7, RP11-383G6.4, KLC3, CIMIP5, CFAP45, GOLGA8Q, PAAF1, RSPH3, AC091633.2, NMNAT1, P2RX5-TAX1BP3, AC016712.1, WFDC2, ELAVL1, HMGB1P5, HOATZ, CEP104, RP11-681L4.2, CEBPZOS, ANKUB1, GAPDHP70, KLHL30, RWDD2B,
DPPA4, BAIAP3, ZNF544, SRGAP3, DNAL1, TBCCD1, KCNJ5-AS1, C15orf40, CIMIP1, PCLAF, SEC14L6, GRAMD2A, TP73, ZNF554, NUCLEOLINP1, TCEA1P4, DUSP28, SHISA8, MYO3B, TRIM41, HNRNPA1P54, DYNLT2B, LRRC74B, GBP1P1, LRTOMT,
AL353662.1, NWD1, OTOA, ZNF500, LRRC43, CFAP126, CBY2, TPPP3, CROCC2, CIMIP2C, SLC6A16, UPF2, HEY1, DMKN, CFAP73, CERS5, CFAP206, TEKT2, CCDC28A-AS1, SSTR2, CDHR3, CCNO, CFAP144, FANK1, CFAP251,
TRIM72, ZNF726, DNAJB13, MAGI1, KRT18P12, CCDC33, IFT54, MORN3, MAPK15, WBP11P1, TMEM161B, LRMDA, CFAP210, ERICH1, PIERCE1, GAPDHP1, ELOCP33, LRRC37A5P, CCDC17, ZNF273, CFAP157, RP11-570L14.1, ZBTB8B, SNTN, HSPA4L,
CATSPERG, CFAP161, BSPRY, UTP11, CAPS, SLC47A2, SGO2, CH17-60O17.11, IGHVII-44-2D, DNAAF1, AC069542.1, VSIG2, RPL17P3, NOXA1, FAM90A1, ZMYND10, ZNF26, DRC3, CD164L2, IFT20, AHI1, BBOF1, DNAAF3, LRRC71, FBXO48,
CHST12, HRK, PRKAG2, TTC23L, XKR5, EPHX4, AC139143.2, ATCAY, NARF, RP11-570G20.1, MINDY4, RPS11P6, CFAP276, DYDC2, SVIP, TTC29, CTD-2349P21.1, C1orf87, C12orf43, TMEM192, LRRC37A9P, ZNF620, CIMAP3, RASEF, RHEX
